endocytic recycling (GO:0032456)
Caenorhabditis elegans, WormEnrichr library GO Biological Process GeneRIF Predicted zscore

Set type: genes predicted for the term from their co-expression with genes already linked to it

Genes (200):
acs-13, acs-4, adm-2, akap-1, allo-1, ark-1, atf-7, atx-2, B0353.1, B0546.3, bath-40, bath-44, bris-1, btbd-10, C01F1.6, C18B2.4, C39D10.7, car-1, cbd-1, cdk-12, cebp-1, ced-1, chc-1, clp-4, clr-1,
cpg-1, csk-1, csnk-1, cyld-1, D2096.12, dagl-2, daz-1, dbn-1, ddl-2, dhhc-8, dip-2, dkf-2, dlg-1, dyn-1, egl-10, egl-27, egl-4, ehs-1, ephx-1, etr-1, F07C6.4, F18H3.4, F22G12.4, F28C1.3, F41H10.3,
F53A2.9, F53C11.5, F53F8.5, F56C9.10, fcho-1, fmil-1, frm-7, fzr-1, gck-4, gei-17, gid-2, gldi-2, gpb-1, hda-4, hipr-1, hmp-2, hpo-11, htrl-1, hum-1, ikke-1, ipla-2, itsn-1, K10C3.4, kin-4, klc-2,
lat-1, lem-2, let-526, let-711, lin-23, lin-36, lin-41, lin-45, lin-59, lip-1, lst-4, lst-6, M01B12.4, M03C11.3, M04F3.5, M106.2, maco-1, magi-1, max-2, mel-11, mesp-1, mnk-1, mtm-10, ncl-1, nhl-2,
nhr-66, npp-7, par-1, par-3, pcf-11, perm-2, perm-4, phac-1, phkb-1, pho-5, piki-1, pipp-4P, pis-1, pkc-1, plpp-1.1, plx-1, pod-1, ppm-1.A, pqn-20, pqn-59, pqn-87, ptc-1, ptpn-22, pup-2, pygl-1,
R02F2.1, R04E5.8, rab-11.1, rab-5, rabx-5, rbc-2, ret-1, rfip-2, rga-1, rga-9, rin-1, rml-1, rskn-1, rsks-1, sam-10, sax-7, scav-2, scrm-1, sel-11, sel-5, sel-8, skn-1, slfl-5, slmp-1, sma-9,
spk-1, sqst-1, sqv-5, syx-2, T19B4.5, T23B12.6, T28B11.1, tbc-13, tbc-14, toca-1, toe-4, tol-1, try-14, tsct-2, tsg-101, tub-2, ubc-20, ubxn-3, unc-108, unc-11, unc-16, unc-26, unc-33, unc-34, unc-57,
unc-60, vab-1, vhp-1, vps-32.1, vps-50, W04A8.6, W09D10.4, wdr-5.3, wip-1, wnk-1, Y17G7B.21, Y34D9A.7, Y43F8C.3, Y45G5AM.9, Y49G5B.1, Y50D7A.8, Y51F10.3, Y53F4B.18, Y54G2A.26, Y55B1AR.2, Y87G2A.13, ZC443.3, zfh-2, zfp-1, ZK688.5
